Organism: Homo sapiens
Source: GenCC gene-disease validity submissions

Genes (1):
- HPGD (15-hydroxyprostaglandin dehydrogenase): strong (autosomal recessive, PanelApp Australia) PMID:20406614 PMID:29282707

Disease: primary hypertrophic osteoarthropathy
Identifier: MONDO:0016620
